# MAP3K5 human kinase ARCHS4 coexpression

Organism: Homo sapiens
Source: Enrichr library ARCHS4 Kinases Coexp
Set type: genes whose expression correlates most with the named gene across public RNA-seq samples
Resource: http://amp.pharm.mssm.edu/archs4

Genes (299):
AC009963.3 AC013264.1 AC093616.4 ACSL1 ACTR3 ADCY7 ADGRE3 ADGRE5 AGAP6 AKAP13 AKNA ALOX5 ALPK1 ANKRD13A ANKRD44 AOAH APBB1IP APOL6 AQP9 ARAP1 ARAP2 ARHGAP25 ARHGAP26 ARHGAP27 ARHGAP30
ARHGAP45 ARHGAP9 ATM ATP11B ATP8A1 ATXN7 BCL2 BCL6 BLTP1 BTAF1 BTK BTLA BTN3A1 BTN3A3 CAPN11 CARS2 CCR9 CD300LB CD48 CD53 CD80 CDC42SE1 CENPUP2 CFLAR CHST15
CIITA CLEC12A CLEC7A CR1 CRYBG1 CSF2RB CSK CTB-133G6.1 CTSS CYBB CYLD CYTH1 CYTH4 CYTIP DAPP1 DDX17 DDX60L DENND3 DENND4A DGKZ DOCK10 DOCK11 DOCK2 DOCK8 DOK3
DPYD DUSP22 EFHD2 EHBP1L1 ENTPD1 ERAP1 ERBIN ETFA EVI2B FCGR2B FCGR2C FERMT3 FGL2 FGR FKBP15 FLI1 FMNL1 FNBP1 FPR2 FYB1 GAB3 GBP2 GFOD1 GIMAP8 GLT1D1
GMIP GOLGA5P1 GP9 GPSM3 GRK2 GVINP1 HCK HCLS1 HDAC10 HERC1 HIVEP2 HIVEP3 HLA-A HLA-B HLA-E HTT IGF2R IKZF2 IL10RA IL17RA IL6R INPP5D IQGAP1 IQSEC1 IRAK3
ITGA2B ITGA4 ITGB2 ITM2B ITPR2 ITSN2 JAK1 JAK2 JAML KCNAB2 KDM7A KLF13 KRT18P41 LAPTM5 LBX2 LCP1 LCP2 LITAF LKAAEAR1 LNPEP LRBA LRRK2 LTB4R2 LY75 LYN
LYST MAP3K3 MARF1 MBD2 MBNL1 MBOAT2 MCL1 MCTP2 MNDA MPEG1 MX2 MXD1 MYCBP2 MYO1F MYO1G MYO9B NBEAL2 NCF1 NCF1C NCF2 NCKAP1L NCOA4 NDC1 NIBAN1 NLRC4
NLRC5 NOD2 NR3C1 OGFRL1 OGT P2RY13 PARL PARP14 PARP8 PARVG PCGF5 PCNX1 PHKA2 PICALM PIGH PIK3AP1 PIK3CD PIK3R5 PIP4K2A PLCB2 PLEK PLEKHA2 PLXNC1 POGLUT1 PPM1M
PPP1R9B PREX1 PRKCB PRKCD PTK2B PTPN6 PTPRC PTPRJ RAP1A RAPGEF1 RARA RASA3 RASSF2 RASSF3 RASSF5 RESF1 RIPOR2 RNF149 RP11-369K16.1 RP11-798K23.5 RPS6KA1 RTN3P1 SAMD9L SAMHD1 SEMA4D
SETX SIGLEC9 SIK3 SIRPB2 SLC12A6 SLC6A6 SMAP2 SMARCA2 SMCHD1 SMG1 SMG1P1 SMG1P3 SNAP23 SORL1 SP100 SP140 SPOPL SSH2 SSX2IP ST3GAL6 STARD5 STAT6 STK4 STX11 STXBP2
SUN2 SYK SYNE1 TACC1 TAP1 TAP2 TBC1D2B TEP1 TFEB THEMIS2 TLN1 TLR1 TLR2 TLR4 TLR6 TLR8 TMEM140 TMEM154 TMEM183A TMEM63A TMEM71 TNFRSF10C TNFRSF14 TNFRSF8 TPST2
TRANK1 TRAPPC10 TREM1 TRIM25 TSPAN32 TUT7 TXNIP TYK2 UBE2D4 ULK3 UPRT USP15 UTRN VASP VNN2 VPS13C VPS13D WAS WDFY4 WDR37 WIPF1 XPO6 ZNF563 ZZEF1
